# GOBP_CELLULAR_COMPONENT_ASSEMBLY_INVOLVED_IN_MORPHOGENESIS

Organism: Mus musculus
Source: MSigDB 2026.2.Mm, GO biological process

cellular component assembly involved in morphogenesis

Members (157):
Nebl, AU040320, Mybph, Mylk4, Myh11, Krt19, Myh6, Pdgfrb, Gpc1, Krt8, Sec23ip, Srf, Cep78, Mag, Cylc2, Myom1, Ep300, Tenm4, Tnnt1, Xirp1, Prkd1, Sox30, Casq2, Csrp2, Hdac2,
Pdgfra, Prox1, Zpbp, Spink2, Nrap, Pllp, Tmod1, Itgb1, Slc9a8, Mbp, Plec, Casq1, Smad4, Tmod4, Tbc1d20, Pln, Tcap, Tmprss12, Actc1, Lmod1, Mylk3, Spaca1, Ccdc38, Tnnt2, Cntn1,
Chn2, Dicer1, Synpo2l, Actg1, Mybpc2, Ncmap, Garin1b, Rab1a, Pmp22, Tmod2, Ldb3, Myoz1, Zpbp2, Myom2, Sppl2c, Garin1a, Klhl41, Rfx2, Mybpc3, Pals1, Ihh, Tppp, Fig4, Tnnt3, Mycbpap,
Vps13b, Garin3, Nfasc, Bmp10, Tlr2, Cntnap1, Cfap65, Neb, Lmod3, Poc1b, Abca2, Actl7a, Flnc, Csrp1, Mybpc1, Capn3, Tmf1, Agfg2, Pafah1b1, Cflar, Myoz3, Myl9, Ercc2, Ankrd23, Cavin4,
Mfsd6l, Itgb4, Neurl2, Myoz2, Cfl2, Wdr1, Gnpat, Flii, Acrbp, Tbpl1, Myom3, Izumo3, Nkx2-5, Fsip1, Pfn4, Pla2g3, Pikfyve, Mios, Cep70, Ckap5, Actl9, Eqtn, Ccdc136, Fam209, Cav3,
Epb41l3, Six4, Ccdc28a, Cylc1, Ttn, Fhod3, Tmod3, Tpm1, Dcaf17, Mtmr2, Csrp3, Edn1, Prx, Ccdc42, Cd9, Actn2, Ugt8a, Mfn2, Prkar1a, Mypn, Akap13, Mfsd14a, Myh10, Myl2, Adprhl1,
Agfg1, Nectin2, Mef2c, Pdcl2, Acta1, Pgm5, Lmod2

Exact source: GO:0010927
